Organism: Sus scrofa
Source: Gene Ontology annotations
Aspect: biological process
Evidence codes: ISS sequence or structural similarity

Genes annotated directly (2):
- FYN (FYN proto-oncogene, Src family tyrosine kinase): involved in, ISS
- SYK (spleen associated tyrosine kinase): involved in, ISS

Further genes annotated to more specific terms (1):
- JAK2 (Janus kinase 2)

GO term: peptidyl-tyrosine phosphorylation
The phosphorylation of peptidyl-tyrosine to form peptidyl-O4'-phospho-L-tyrosine.
Identifier: GO:0018108
Parent terms: is a protein phosphorylation
Child terms with annotated genes: activation of Janus kinase activity (1)
